Organism: Homo sapiens
Source: Probes & Drugs

Targets (5):
- AMPC: biochemical pActivity 6.15
- CYP2C9 (cytochrome P450 family 2 subfamily C member 9): biochemical pActivity 6.2
- CYP2C19 (cytochrome P450 family 2 subfamily C member 19): biochemical pActivity 5.05
- PTPN11 (protein tyrosine phosphatase non-receptor type 11): biochemical pActivity 5.3
- CYP1A2 (cytochrome P450 family 1 subfamily A member 2): biochemical pActivity 4.9

Compound: PD230971
